Organism: Homo sapiens
Source: Harmonizome dataset GeneRIF Biological Term Annotations
Set type: biological term
Association: gene-biological term associations from literature-supported statements describing functions of genes
Measurement: association by literature curation

Genes (33):
- KRT18 (keratin 18)
- BCL2 (BCL2 apoptosis regulator)
- CYP11B2 (cytochrome P450 family 11 subfamily B member 2)
- EPHX1 (epoxide hydrolase 1)
- GNB3 (G protein subunit beta 3)
- FLT1 (fms related receptor tyrosine kinase 1)
- FAS (Fas cell surface death receptor)
- ADM (adrenomedullin)
- ADAM12 (ADAM metallopeptidase domain 12)
- LGALS13 (galectin 13)
- TTR (transthyretin)
- ENG (endoglin)
- PIGF (phosphatidylinositol glycan anchor biosynthesis class F)
- MBL2 (mannose binding lectin 2)
- NOD2 (nucleotide binding oligomerization domain containing 2)
- AHSP (alpha hemoglobin stabilizing protein)
- CD40LG (CD40 ligand)
- LEPR (leptin receptor)
- TGFB3 (transforming growth factor beta 3)
- TLR4 (toll like receptor 4)
- PROZ (protein Z, vitamin K dependent plasma glycoprotein)
- LEP (leptin)
- CFH (complement factor H)
- NFKB1 (nuclear factor kappa B subunit 1)
- SERPINE1 (serpin family E member 1)
- ACADVL (acyl-CoA dehydrogenase very long chain)
- HADHA (hydroxyacyl-CoA dehydrogenase trifunctional multienzyme complex subunit alpha)
- CD46 (CD46 molecule)
- THBD (thrombomodulin)
- ERVW-1 (endogenous retrovirus group W member 1, envelope)
- CASP3 (caspase 3)
- CFI (complement factor I)
- FASLG (Fas ligand)

Set: hellp
